# negative regulation of cellular extravasation

Organism: Macaca mulatta
Source: Gene Ontology annotations
Aspect: biological process
Evidence codes: IEA electronic annotation

Any process that stops, prevents, or reduces the frequency, rate, or extent of cellular extravasation.

Genes annotated directly (2):
- BCR (BCR activator of RhoGEF and GTPase): involved in, IEA
- IL27RA (interleukin 27 receptor subunit alpha): involved in, IEA

Further genes annotated to more specific terms (4):
PTGER4, CCL21, PLCB1, CCL28

Identifier: GO:0002692
Synonyms: down regulation of cellular extravasation; down-regulation of cellular extravasation; downregulation of cellular extravasation
Parent terms: is a negative regulation of leukocyte migration; is a regulation of cellular extravasation
Regulates: negatively regulates cellular extravasation
Child terms with annotated genes: negative regulation of leukocyte tethering or rolling (2); negative regulation of T cell extravasation (1); negative regulation of eosinophil extravasation (1); negative regulation of monocyte extravasation (1)
